# HESPERADIN

Organism: Homo sapiens
Source: Harmonizome dataset DGIdb Drug Targets 2026
Set type: drug
Association: protein-drug associations by data aggregation and curation
Measurement: association by data aggregation

Genes (80):
STK38L, STK33, ULK3, INSRR, STK10, MARK1, BRSK2, CSNK2A2, RPS6KA4, CDK16, BMP2K, STK16, PAK3, MUSK, EPHB1, EPHA6, EPHA5, PAK5, EPHA7, CSK, STK4, FES, EPHA3, MARK4, EIF2AK4,
RPS6KA5, TNIK, CLK1, RPS6KA1, PRKAA2, ACVRL1, TXK, PHKG2, SRPK1, TTK, FER, NEK2, STK17A, MERTK, TGFBR1, HCK, CSNK2A1, PTK2B, LTK, STK3, PRKAA1, SLK, CLK2, MAP4K5, PLK4,
PTK2, RPS6KA3, FYN, BLK, AXL, FGFR4, ROS1, MAPK10, CLK4, NTRK3, AURKB, MAPK8, NTRK2, INSR, IGF1R, SRC, LCK, TYK2, AURKA, CSF1R, BTK, NTRK1, RET, FGFR3, PDGFRB,
ALK, FGFR1, KDR, YES1, FLT3

Link: https://dgidb.org/results?searchType=drug&searchTerms=HESPERADIN
